Organism: Homo sapiens
Source: Harmonizome dataset HPO Gene-Disease Associations
Set type: phenotype
Association: gene-phenotype associations by mapping disease genes to disease phenotypes
Measurement: association by data aggregation

Genes (182):
ERCC8, GJC2, GAA, EIF2B4, AHDC1, NDUFA10, HSPD1, NDUFAF3, PDYN, TUBB4A, STAMBP, NDUFAF4, RNASEH2A, SPTAN1, BMP4, RAB7A, MPZ, MOCS2, NDUFA1, CSF1R, SLC6A8, NGLY1, MRPS22, MANBA, SBF1,
LRPPRC, SLC16A2, GCDH, WNK1, KCNJ10, PSAP, PEX19, SEPSECS, NDUFA2, NDUFA9, ACY1, SHANK3, MOCS1, LMNB1, ELOVL4, RBM8A, SPTLC1, SBF2, ASPA, PLP1, ADSL, MAT1A, GNB4, NDUFA12, EIF2B5,
NDUFS3, DARS1, ATP7B, FOXG1, UPB1, SPG11, TYROBP, NDUFAF5, FIG4, SACS, EGR2, ACOX1, TAF2, ABAT, QARS, PEX13, PEX1, ERCC3, FGD4, NTRK1, AIMP1, BAG3, INF2, NDUFS4, NDRG1,
ACO2, ERCC6, MTMR2, TRIM2, ALDH3A2, NDUFS6, ARNT2, NDUFB9, SNIP1, GFAP, EIF2B3, GALC, BCS1L, PLEKHG5, ASNS, FBXL4, SDHA, BCAP31, DCAF8, DNMT1, HYCC1, L2HGDH, GFM1, SURF1, HSPB8,
DHFR, MCOLN1, HTRA1, CTC1, NDUFV1, GLUL, SLC33A1, RNASET2, SLC12A6, ADAR, DNM2, FA2H, MTRFR, PEX7, PDHA1, EDNRB, MFN2, POLR3A, SLC25A1, NDUFS1, ADGRG1, SH3TC2, NDUFAF1, NDUFS2, ARHGEF10,
STXBP1, MPV17, HSD17B4, HK1, PRX, NDUFV2, COX10, GLYCTK, ASXL1, EIF2B2, EIF2B1, IER3IP1, NDUFAF2, GNAO1, SUMF1, PIGA, ZC4H2, APTX, NEFL, GDAP1, ZNF335, MTTP, GAN, TBC1D24, NUBPL,
FOXRED1, NDUFB3, NDUFAF6, ELP1, ABCA1, SOX10, DHH, D2HGDH, TREM2, COX15, LITAF, GJB1, COX7B, NDUFS8, SAMHD1, ARSA, CTDP1, PHGDH, POLR3B, PRPS1, RMND1, SLC25A22, KIF1B, NDUFA11, NDUFS7,
MMUT, PMP22, SLC35A2, LMNA, CLP1, TFG, IDUA

Set: abnormal myelination
Any anomaly in the process by which myelin sheaths are formed and maintained around neurons. (Human Phenotype Ontology, HP_0012447)
Link: http://compbio.charite.de/hpoweb/showterm?id=HP:0012447
